desmin
Homo sapiens, Harmonizome dataset GeneRIF Biological Term Annotations

A type of intermediate filament, typically made up of one or more of the proteins vimentin, desmin, glial fibrillary acidic protein (GFAP), and peripherin. Unlike the keratins, the type III proteins can form both homo- and heteropolymeric IF filaments. (Gene Ontology, GO_0045098)

Set type: biological term
Association: gene-biological term associations from literature-supported statements describing functions of genes
Measurement: association by literature curation

Genes (22):
ACTA2, ACTN2, ANKRD1, CALB2, CAPG, CD34, CKM, CMYA5, CRYAB, DES, DMD, DST, ENG, KRT5, KRT6A, KRT6B, LAMA2, NEB, PECAM1, SMTN, SYNM, VIM
